# keratinocyte differentiation

Organism: Xenopus tropicalis
Source: Gene Ontology annotations
Aspect: biological process
Evidence codes: IBA biological aspect of ancestor

The process in which a relatively unspecialized cell acquires specialized features of a keratinocyte.

Genes annotated directly: involved in, IBA (6):
tgm3l.2 casp3.2 bpil.2 tgm1 tgm3l.7 tgm6

Further genes annotated to more specific terms (17):
LOC105946148, krt78.2, krt78.6, krt62, krt78.9, krt59, krt8.2, krt78.4, krt7, krt78.7, krt78.5, krt80, krt78.3, krt78, kdf1, krt61, krt6b

Identifier: GO:0030216
Synonyms: keratinocyte cell differentiation
Parent terms: is a epidermal cell differentiation; part of skin development
Child terms with annotated genes: keratinocyte development (1); keratinization (16)
